Organism: Homo sapiens
Source: miEAA, miRTarBase mature

microRNAs (25):
hsa-miR-6738-5p hsa-miR-675-3p hsa-miR-6867-5p hsa-miR-5194 hsa-miR-139-5p hsa-miR-6797-5p hsa-miR-5693 hsa-miR-6782-5p hsa-miR-6507-5p hsa-miR-6515-5p hsa-miR-4999-3p hsa-miR-190a-5p hsa-miR-4455 hsa-miR-4282 hsa-miR-1249-5p hsa-miR-3650 hsa-miR-144-3p hsa-miR-101-3p hsa-miR-543 hsa-miR-1914-3p hsa-miR-194-3p hsa-miR-223-5p hsa-miR-6747-5p hsa-miR-574-5p hsa-miR-7847-3p

microRNA set: KCNQ5
